Organism: Homo sapiens
Source: DisGeNET, all sources
Class: Finding

Score 0.1 to 0.3 (147):
- AIF1 (allograft inflammatory factor 1)
- ALK (ALK receptor tyrosine kinase)
- ARG1 (arginase 1)
- RHOH (ras homolog family member H)
- C2 (complement C2)
- DDR1 (discoidin domain receptor tyrosine kinase 1)
- CAV3 (caveolin 3)
- CBS (cystathionine beta-synthase)
- CDSN (corneodesmosin)
- CREBBP (CREB binding lysine acetyltransferase)
- ATF6B (activating transcription factor 6 beta)
- CYP3A4 (cytochrome P450 family 3 subfamily A member 4)
- CYP21A2 (cytochrome P450 family 21 subfamily A member 2)
- DCK (deoxycytidine kinase)
- FGF1 (fibroblast growth factor 1)
- GNL1 (G protein nucleolar 1)
- GRM5 (glutamate metabotropic receptor 5)
- GRM8 (glutamate metabotropic receptor 8)
- HLA-A (major histocompatibility complex, class I, A)
- HLA-B (major histocompatibility complex, class I, B)
- HLA-DOB (major histocompatibility complex, class II, DO beta)
- LTB (lymphotoxin beta)
- MICB (MHC class I polypeptide-related sequence B)
- NOTCH4 (notch receptor 4)
- OXTR (oxytocin receptor)
- PBX1 (PBX homeobox 1)
- PCNT (pericentrin)
- PIK3C2A (phosphatidylinositol-4-phosphate 3-kinase catalytic subunit type 2 alpha)
- POU2F1 (POU class 2 homeobox 1)
- POU5F1 (POU class 5 homeobox 1)
- PPP1CB (protein phosphatase 1 catalytic subunit beta)
- RPS6KA2 (ribosomal protein S6 kinase A2)
- RYR3 (ryanodine receptor 3)
- SKIC2 (SKI2 subunit of superkiller complex)
- ST14 (ST14 transmembrane serine protease matriptase)
- TAP2 (transporter 2, ATP binding cassette subfamily B member)
- TCF19 (transcription factor 19)
- TIAM1 (TIAM Rac1 associated GEF 1)
- TNF (tumor necrosis factor)
- TNXB (tenascin XB)
- VAV2 (vav guanine nucleotide exchange factor 2)
- ZNF90 (zinc finger protein 90)
- MKRN3 (makorin ring finger protein 3)
- TRIM26 (tripartite motif containing 26)
- PRRC2A (proline rich coiled-coil 2A)
- DDX39B (DExD-box helicase 39B)
- ABHD16A (abhydrolase domain containing 16A, phospholipase)
- NELFE (negative elongation factor complex member E)
- LST1 (leukocyte specific transcript 1)
- AKR7A2 (aldo-keto reductase family 7 member A2)
- CADPS (calcium dependent secretion activator)
- STX11 (syntaxin 11)
- CCRL2 (C-C motif chemokine receptor like 2)
- MAGI1 (membrane associated guanylate kinase, WW and PDZ domain containing 1)
- CYP7B1 (cytochrome P450 family 7 subfamily B member 1)
- CREB5 (cAMP responsive element binding protein 5)
- TRIM10 (tripartite motif containing 10)
- MBNL2 (muscleblind like splicing regulator 2)
- TSBP1 (testis expressed basic protein 1)
- HCP5 (HLA complex P5)
- TRIM31 (tripartite motif containing 31)
- FRMPD1 (FERM and PDZ domain containing 1)
- NCBP2 (nuclear cap binding protein subunit 2)
- CUX2 (cut like homeobox 2)
- LARS2 (leucyl-tRNA synthetase 2, mitochondrial)
- KIAA1549L (KIAA1549 like)
- ABTB2 (ankyrin repeat and BTB domain containing 2)
- NBEA (neurobeachin)
- CNTN6 (contactin 6)
- TRAV30 (T cell receptor alpha variable 30)
- RGCC (regulator of cell cycle)
- TMEM230 (transmembrane protein 230)
- C6orf15 (chromosome 6 open reading frame 15)
- BICRA (BRD4 interacting chromatin remodeling complex associated protein)
- KCNIP1 (potassium voltage-gated channel interacting protein 1)
- POLR1H (RNA polymerase I subunit H)
- SNHG32 (small nucleolar RNA host gene 32)
- NTM (neurotrimin)
- DNAJC27 (DnaJ heat shock protein family (Hsp40) member C27)
- REEP2 (receptor accessory protein 2)
- CCHCR1 (coiled-coil alpha-helical rod protein 1)
- SDK2 (sidekick cell adhesion molecule 2)
- FANCL (FA complementation group L)
- CDCA7L (cell division cycle associated 7 like)
- RNF130 (ring finger protein 130)
- PRDM10 (PR/SET domain 10)
- C6orf47 (chromosome 6 open reading frame 47)
- GPSM3 (G protein signaling modulator 3)
- FKBPL (FKBP prolyl isomerase like)
- COLEC11 (collectin subfamily member 11)
- SUGCT (succinyl-CoA:glutarate-CoA transferase)
- RNF39 (ring finger protein 39)
- POLR1HASP (POLR1H antisense, pseudogene)
- TSSK3 (testis specific serine kinase 3)
- LRMDA (leucine rich melanocyte differentiation associated)
- C4orf17 (chromosome 4 open reading frame 17)
- FBN3 (fibrillin 3)
- MCM8 (minichromosome maintenance 8 homologous recombination repair factor)
- IGSF21 (immunoglobin superfamily member 21)
- MOB1B (MOB kinase activator 1B)
- SMIM12 (small integral membrane protein 12)
- SLC26A7 (solute carrier family 26 member 7)
- MUCL3 (mucin like 3)
- TRPM6 (transient receptor potential cation channel subfamily M member 6)
- CCBE1 (collagen and calcium binding EGF domains 1)
- TMC4 (transmembrane channel like 4)
- PSORS1C1 (psoriasis susceptibility 1 candidate 1)
- PLD5 (phospholipase D family member 5)
- ZBTB7C (zinc finger and BTB domain containing 7C)
- DNAJC18 (DnaJ heat shock protein family (Hsp40) member C18)
- SPDYA (speedy/RINGO cell cycle regulator family member A)
- HCG27 (HLA complex group 27)
- AKNAD1 (AKNA domain containing 1)
- SLC9A9 (solute carrier family 9 member A9)
- HCG22 (HLA complex group 22)
- LINC00298 (long intergenic non-protein coding RNA 298)
- LINC00299 (long independently transcribed non-coding RNA 299)
- SLC35F4 (solute carrier family 35 member F4)
- SH3RF3 (SH3 domain containing ring finger 3)
- SFTA2 (surfactant associated 2)
- LINC00937 (long independently transcribed non-coding RNA 937)
- DRC11L (dynein regulatory complex subunit 11 like)
- MUC21 (mucin 21, cell surface associated)
- LINC00243 (long independently transcribed non-coding RNA 243)
- HCG18 (HLA complex group 18)
- HCG17 (HLA complex group 17)
- SLC2A1-DT (SLC2A1 divergent transcript)
- CLEC18B (C-type lectin domain family 18 member B)
- ZNF704 (zinc finger protein 704)
- NBPF13P (NBPF member 13, pseudogene)
- SNORA38 (small nucleolar RNA, H/ACA box 38)
- FAM229A (family with sequence similarity 229 member A)
- PSORS1C3 (psoriasis susceptibility 1 candidate 3)
- USP8P1 (USP8 pseudogene 1)
- MICA (MHC class I polypeptide-related sequence A)
- MUC22 (mucin 22)
- ATP6V1G2-DDX39B (ATP6V1G2-DDX39B readthrough (NMD candidate))
- SPRY4-AS1 (SPRY4 antisense RNA 1)
- LINC01150 (long independently transcribed non-coding RNA 1150)
- LINC00836 (long independently transcribed non-coding RNA 836)
- TSBP1-AS1 (TSBP1 and BTNL2 antisense RNA 1)
- DISC1FP1 (DISC1 fusion partner 1)
- NTM-AS1 (NTM antisense RNA 1)
- LINC02748 (long independently transcribed non-coding RNA 2748)
- LINC02251 (long independently transcribed non-coding RNA 2251)
- LINC02571 (long independently transcribed non-coding RNA 2571)
- LINC02477 (long independently transcribed non-coding RNA 2477)

Disease: AIDS, PROGRESSION TO
UMLS: C1836233
